Organism: Homo sapiens
Source: Harmonizome dataset GAD Gene-Disease Associations
Set type: disease
Association: gene-disease associations curated from genetic association studies
Measurement: genetic association by data aggregation from genome-wide association and other genetic association studies

Genes (12):
CASP7, CASP5, CASP4, CASP6, CASP9, CASP8, CASP10, CASP1, AR, CASP2, CASP14, CASP3

Gene list: adenocarcinoma; neoplasms, prostatic; prostatic neoplasms
disease cluster belonging to disease group cancer (Genetic Association Database)
